Transcription factor: ASCL1 (achaete-scute family bHLH transcription factor 1)
Species: Homo sapiens
Database: ChEA3 tissue library, osteoblast
Content: genes co-expressed with the factor in samples of this tissue

Co-expressed genes (300):
FRG2FP, CCL20, AKR1B10, NMB, TDP2, HIGD1B, MMP12, KRTAP21-2, COXFA4L3, NAMPT, HSPA1B, RPS3AP15, OPN1MW2, ARC, IL1RN, HSPA6, AC002075.3, BRIX1P1, KRTAP4-2, PSKH2, RP11-21G20.4, KRTAP9-12P, AC016831.5, AK4P6, OR4P1P,
RP11-1094M14.1, RP11-266I3.8, RP11-3J11.1, RP11-497J7.1, RP11-640A1.4, RPL39P33, HSPA7, CTD-2515C13.1, HSPA1A, RP11-410C4.1, SMOX, DUTP5, NDUFAF4P2, GADD45G, RP11-349G13.2, AC017104.4, SSU72P6, KRT8P23, AC055876.1, FGFR3P1, CXCL8, RP11-513D4.3, AC009313.2, AKR1C7P, AKR1C1,
NR0B1, MRPL42P2, AREG, ODF1, RP11-779O18.2, PITPNC1, SLC16A6, ADORA2BP1, SLC35G2, RP11-160C18.4, BMP2, RP11-432M8.8, CTB-161J7.1, PLA2G12B, SPRY2, HSD3BP5, TBC1D3P2, CTC-260E6.2, FOXJ1, CXCL2, RASD1, KRTAP13-2, LL0YNC03-29C1.1, RPP25, LPL,
NTN1, PIK3R6, LLNLF-173C4.2, RPL7P53, PTGS2, FOXQ1, PRSS22, TUBB8P11, AC114814.2, SRXN1, CFHR2, KCNF1, BCL11B, SLC26A9, CH507-9B2.1, RPL7L1P12, COPS8, TXN, TRIM16L, HBA2, ZFAND2A, FER1L6, IL6, PTH2, GJA8,
PPP1R15A, PRDX1, RGS16, ADCY8, PTGR1, CACNA1G, AC064853.3, THBD, TSC22D1, TWNK, NANOGP4, NQO1, DNAJA4, SPINK4, ABTB3, NEXMIF, GPR68, TPSP2, ELOVL7, LORICRIN, SMIM2, TCP11X3P, CYMP, POPDC3, RP11-1053O12.1,
RP11-420K14.9, ZNF267, SERPINA6, ACP3, CTSL, AHSA1, PGD, WTAP, NDUFAF4, RRAD, RPL23AP1, NPM1P38, IL38, RFX6, AC093166.4, SURF6, LTA, EGLN3, AL772307.1, FRAT2, SQSTM1, RP11-541E12.1, MT1G, SEMA4C, RP11-569G9.7,
RP11-420K14.3, IL24, C7orf33, PF4V1, C22orf31, SYCE3, CNBP, HCG4P8, MRFAP1L1, UBC, LIF, PRAMEF1, CTRB2, TMEM95, RP4-730K3.3, DNAJB1, PHF24, DEDD2, CEP20, WNT5A, TXNL1, H2AC18, NINJ1, FAM32A, PDPN,
RP11-694I15.7, MRPS31P2, TREML3P, SOD1, GTF2B, SPANXB1, CCR1, ATF1P1, DNAJA1, CH507-152C13.3, RHBDD3, CCL1, EEF1A1P39, EREG, KEAP1, PREX1, OR5AU1, SHH, ITPRIP, RP1-49C23.1, SPSB2, FTHL18P, C9orf152, STOML3, B9D2,
FGF6, RP11-29O6.2, MED10, TXNL4B, MAFA, PIGH, RP11-787D11.1, CDKN2AIP, RP11-643G16.4, TEKT1, AIFM2, SFT2D1, AC009014.3, RPS7P12, ICOSLG, PROK2, DHFR2, CHCT1, KLHL21, SAGE4P, PIGBOS1, ZSCAN5C, ZNF286B, HTATIP2, RND3,
ATF3, GLA, RDH8, TEX55, DPPA2, CTSS, DRGX, CYREN, HSPH1, ST3GAL4, KRTAP9-8, CSF2, CTD-2315A10.1, HMGN2P31, MOB2, GPR84, LYSMD2, EOMES, CHCHD4, RPL7P28, AQP4, SH3GL2, ZNF830, PABPC1P8, OLIG3,
TMED1, RP11-210H10__A.1, GNG11, BOLA1, AP001425.14, ADAM30, GDNF, RP11-106J23.1, TNFRSF1B, DNAL4, CATSPERZ, RP11-162A23.5, SERTAD1, BCAS1, MRPL36, TRIM75, ACR, PSMA3, SAT2, CTD-2195M15.1, FTH1P19, NUDT19, FAM24A, UBTFL3, PIR,
PHLDA1, SLC26A3, TRMT10C, TXNRD1, NOP16, UQCC4, AL121578.7, CCK, ACOT13, MBD3L4, MBD3L3, TMIGD1, CXCL3, COA6, RP11-876N24.1, LARP7P2, RBAK-RBAKDN, HSPE1, DNAAF2, RP11-98D18.7, JARID2, BET1, SATL1, AC073465.2, RPS23P1
